Gene list: cholestasis
Species: Homo sapiens
Database: Harmonizome dataset HPO Gene-Disease Associations
Link: http://compbio.charite.de/hpoweb/showterm?id=HP:0001396
Set type: phenotype
Association: gene-phenotype associations by mapping disease genes to disease phenotypes
Measurement: association by data aggregation

Genes (92):
- ABCB11 (ATP binding cassette subfamily B member 11)
- ABCB4 (ATP binding cassette subfamily B member 4)
- ABCC2 (ATP binding cassette subfamily C member 2)
- ABCD3 (ATP binding cassette subfamily D member 3)
- ADAMTS13 (ADAM metallopeptidase with thrombospondin type 1 motif 13)
- ADK (adenosine kinase)
- AKR1D1 (aldo-keto reductase family 1 member D1)
- ALDOA (aldolase, fructose-bisphosphate A)
- ALDOB (aldolase, fructose-bisphosphate B)
- AMACR (alpha-methylacyl-CoA racemase)
- ANK1 (ankyrin 1)
- ANKS6 (ankyrin repeat and sterile alpha motif domain containing 6)
- AP1S1 (adaptor related protein complex 1 subunit sigma 1)
- APOA1 (apolipoprotein A1)
- ATP8B1 (ATPase phospholipid transporting 8B1)
- BCS1L (BCS1 ubiquinol-cytochrome c reductase complex chaperone)
- BLVRA (biliverdin reductase A)
- BPGM (bisphosphoglycerate mutase)
- CDAN1 (codanin 1)
- CDIN1 (CDAN1 interacting nuclease 1)
- CEP83 (centrosomal protein 83)
- CLDN1 (claudin 1)
- COX4I2 (cytochrome c oxidase subunit 4I2)
- CPOX (coproporphyrinogen oxidase)
- CYP7B1 (cytochrome P450 family 7 subfamily B member 1)
- DGUOK (deoxyguanosine kinase)
- DHCR7 (7-dehydrocholesterol reductase)
- DPAGT1 (dolichyl-phosphate N-acetylglucosaminephosphotransferase 1)
- EARS2 (glutamyl-tRNA synthetase 2, mitochondrial)
- ETFA (electron transfer flavoprotein subunit alpha)
- ETFB (electron transfer flavoprotein subunit beta)
- ETFDH (electron transfer flavoprotein dehydrogenase)
- FGA (fibrinogen alpha chain)
- FH (fumarate hydratase)
- G6PD (glucose-6-phosphate dehydrogenase)
- GALE (UDP-galactose-4-epimerase)
- GALK1 (galactokinase 1)
- GFM1 (G elongation factor mitochondrial 1)
- GLIS3 (GLIS family zinc finger 3)
- GPI (glucose-6-phosphate isomerase)
- HBA1 (hemoglobin subunit alpha 1)
- HBB (hemoglobin subunit beta)
- HBG2 (hemoglobin subunit gamma 2)
- HK1 (hexokinase 1)
- HSD17B4 (hydroxysteroid 17-beta dehydrogenase 4)
- HSD3B7 (hydroxy-delta-5-steroid dehydrogenase, 3 beta- and steroid delta-isomerase 7)
- IFT140 (intraflagellar transport 140)
- IFT172 (intraflagellar transport 172)
- INSR (insulin receptor)
- JAG1 (jagged canonical Notch ligand 1)
- KRT18 (keratin 18)
- KRT8 (keratin 8)
- LBR (lamin B receptor)
- LPL (lipoprotein lipase)
- LYST (lysosomal trafficking regulator)
- LYZ (lysozyme)
- MPV17 (mitochondrial inner membrane protein MPV17)
- NOTCH2 (notch receptor 2)
- NPC1 (NPC intracellular cholesterol transporter 1)
- NPC2 (NPC intracellular cholesterol transporter 2)
- NPHP3 (nephrocystin 3)
- OCLN (occludin)
- PEPD (peptidase D)
- PEX1 (peroxisomal biogenesis factor 1)
- PEX5 (peroxisomal biogenesis factor 5)
- PFKM (phosphofructokinase, muscle)
- PIEZO1 (piezo type mechanosensitive ion channel component 1 (Er blood group))
- PKLR (pyruvate kinase L/R)
- POMC (proopiomelanocortin)
- POU1F1 (POU class 1 homeobox 1)
- PRF1 (perforin 1)
- RFX6 (regulatory factor X6)
- RHAG (Rh associated glycoprotein)
- RNU4ATAC (RNA, U4atac small nuclear)
- SC5D (sterol-C5-desaturase)
- SEC23B (SEC23 homolog B, COPII component)
- SKIC3 (SKI3 subunit of superkiller complex)
- SLC25A13 (solute carrier family 25 member 13)
- SLC4A1 (solute carrier family 4 member 1 (Diego blood group))
- SLCO1B1 (solute carrier organic anion transporter family member 1B1)
- SLCO1B3 (solute carrier organic anion transporter family member 1B3)
- SMPD1 (sphingomyelin phosphodiesterase 1)
- SPTB (spectrin beta, erythrocytic)
- TJP2 (tight junction protein 2)
- TPI1 (triosephosphate isomerase 1)
- TREX1 (three prime repair exonuclease 1)
- TRMU (tRNA mitochondrial 2-thiouridylase)
- UBR1 (ubiquitin protein ligase E3 component n-recognin 1)
- UGT1A1 (UDP glucuronosyltransferase family 1 member A1)
- UTP4 (UTP4 small subunit processome component)
- VIPAS39 (VPS33B interacting protein, apical-basolateral polarity regulator, spe-39 homolog)
- VPS33B (VPS33B late endosome and lysosome associated)
